Organism: Xenopus tropicalis
Source: Gene Ontology annotations
Aspect: biological process
Evidence codes: IBA biological aspect of ancestor

Genes annotated directly (1):
- slc29a2 (solute carrier family 29 (equilibrative nucleoside transporter), member 2): involved in, IBA

GO term: guanine transport
The directed movement of guanine, 2-amino-6-hydroxypurine, into, out of or within a cell, or between cells, by means of some agent such as a transporter or pore.
Identifier: GO:0015854
Parent terms: is a purine nucleobase transport
